# Hemophilia, NOS

Organism: Homo sapiens
Source: DisGeNET, all sources
Class: Disease or Syndrome

Score 0.1 to 0.3 (7):
- COX8A (cytochrome c oxidase subunit 8A)
- F2 (coagulation factor II, thrombin)
- F8 (coagulation factor VIII)
- F9 (coagulation factor IX)
- TFPI (tissue factor pathway inhibitor)
- ZAP70 (zeta chain of T cell receptor associated protein kinase 70)
- AK3 (adenylate kinase 3)

Score below 0.1, mostly text-mined (75):
- PROC (protein C, inactivator of coagulation factors Va and VIIIa)
- F3 (coagulation factor III, tissue factor)
- VWF (von Willebrand factor)
- CCR5 (C-C motif chemokine receptor 5)
- F10 (coagulation factor X)
- AAVS1 (adeno-associated virus integration site 1)
- F5 (coagulation factor V)
- TNF (tumor necrosis factor)
- VIPR1 (vasoactive intestinal peptide receptor 1)
- PROCR (protein C receptor)
- ABR (ABR activator of RhoGEF and GTPase)
- AMBP (alpha-1-microglobulin/bikunin precursor)
- CPB2 (carboxypeptidase B2)
- GH1 (growth hormone 1)
- HAL (histidine ammonia-lyase)
- IFNA2 (interferon alpha 2)
- MTHFR (methylenetetrahydrofolate reductase)
- PRNP (prion protein (Kanno blood group))
- PROS1 (protein S)
- ADAMTS5 (ADAM metallopeptidase with thrombospondin type 1 motif 5)
- IFNL3 (interferon lambda 3)
- AGRP (agouti related neuropeptide)
- APC (APC regulator of Wnt signaling pathway)
- APOH (apolipoprotein H)
- BPI (bactericidal permeability increasing protein)
- C4BPA (complement component 4 binding protein alpha)
- CALR (calreticulin)
- MS4A1 (membrane spanning 4-domains A1)
- CLTC (clathrin heavy chain)
- CSF2 (colony stimulating factor 2)
- DMD (dystrophin)
- DPP4 (dipeptidyl peptidase 4)
- F7 (coagulation factor VII)
- G6PD (glucose-6-phosphate dehydrogenase)
- GPT (glutamic--pyruvic transaminase)
- HLA-A (major histocompatibility complex, class I, A)
- HLA-B (major histocompatibility complex, class I, B)
- HNF4A (hepatocyte nuclear factor 4 alpha)
- ICAM1 (intercellular adhesion molecule 1)
- IL2RA (interleukin 2 receptor subunit alpha)
- IL6 (interleukin 6)
- ISG20 (interferon stimulated exonuclease gene 20)
- KRT7 (keratin 7)
- LTF (lactotransferrin)
- MRC1 (mannose receptor C-type 1)
- NFYA (nuclear transcription factor Y subunit alpha)
- NHS (NHS actin remodeling regulator)
- TNFRSF11B (TNF receptor superfamily member 11b)
- SERPINA5 (serpin family A member 5)
- SERPINE2 (serpin family E member 2)
- CCL3L1 (C-C motif chemokine ligand 3 like 1)
- SELP (selectin P)
- SLC4A1 (solute carrier family 4 member 1 (Diego blood group))
- ST14 (ST14 transmembrane serine protease matriptase)
- TAL1 (TAL bHLH transcription factor 1, erythroid differentiation factor)
- PRDX2 (peroxiredoxin 2)
- THBD (thrombomodulin)
- LAP (Laryngeal adductor paralysis)
- HAP1 (huntingtin associated protein 1)
- ARTN (artemin)
- CD163 (CD163 molecule)
- ABCB6 (ATP binding cassette subfamily B member 6 (LAN blood group))
- NT5C2 (5'-nucleotidase, cytosolic II)
- FOXP3 (forkhead box P3)
- SOST (sclerostin)
- SERPINA10 (serpin family A member 10)
- SCLY (selenocysteine lyase)
- KRT20 (keratin 20)
- HPSE2 (heparanase 2 (inactive))
- UPF3B (UPF3B regulator of nonsense mediated mRNA decay)
- CARD14 (caspase recruitment domain family member 14)
- IL33 (interleukin 33)
- ASPG (asparaginase)
- ARLN (allregulin)
- C20orf181 (chromosome 20 putative open reading frame 181)

UMLS: C0684275
